Organism: Homo sapiens
Source: Harmonizome dataset DISEASES Text-mining Gene-Disease Association Evidence Scores
Set type: disease
Association: gene-disease associations from automated text-mining of biomedical literature
Measurement: association by text-mining

Genes (250):
SERPINA1, CDIPT, ELANE, CD79A, ADRA1D, MYD88, SERPINB1, TMBIM4, MAG, CD5, CD19, CD38, CD22, ALB, B2M, TNFSF13B, IGLV7-43, PAX5, CD27, IGHV3-74, ST6GAL2, PLEKHG1, PIGZ, SLPI, IGHV3-64,
BTK, PRTN3, IGHV3-13, IL6, CD52, PAX2, CD79B, IGHV3-9, SERPINA13P, SLC28A1, ITGAE, SRP54, IGHV3-7, UNK, ATG13, HLA-G, CD70, MTOR, TTR, CD4, PPEF1, F8, UGGT1, IGHV1-2, MKLN1,
SYVN1, NEUROD1, SGTA, HAS1, FGFBP2, CRNN, UBE2G1, CXCR4, IGH, EPHX1, RPTOR, IRAK1, F3, IGHV4-39, PIM3, CRP, GGT1, HYKK, SLC35B2, LYZ, BCLAF1, HRAS, CD40LG, SERPINC1, SIGLEC10,
UBE2G2, ST6GAL1, PIGM, GC, HFE, CD40, XBP1, HIVEP2, AKT1, CBR3, ATF6, BIRC3, SLC38A4, CXCL9, CAMLG, EEF1A1P6, VWF, MALT1, PRDM1, ORM2, CDA, SLC3A2, IGHV5-51, TF, ADA,
MARCKS, AFP, UNG, HAMP, CTRL, HDAC9, CD59, MPO, SAA1, SERPINA10, TECR, CXCL8, SERPING1, SERPINE2, TP53, USB1, ARID1A, CXXC5, EEF1A1, SAA4, F2, WDHD1, HDAC4, CDR1, ENTPD2,
TRAF3, UNC93B1, IREB2, GGT2P, MLX, BCL10, CANX, PIDD1, ALPG, ALPP, ALPL, DNAJC5, KRT18, MUC1, SELENOS, BPI, SERPINA3, AJAP1, CD55, ITGAX, IGHA1, TNFAIP3, KRT84, IL2RA, TNF,
SFTPB, SLC25A18, DYNLL1, NCAM1, CD24, TG, BACH2, PIM2, AICDA, WRAP73, ELN, PTPRC, TOP2B, DCK, BLNK, MMP26, CTSE, NOTCH2, ACP3, CTSG, NOTCH2NLA, PI3, BCR, MANBA, ARID1B,
DGUOK, B3GAT1, IRF4, DFFB, GSTA1, CXCL12, HDAC5, HAS3, ACADS, HLA-DPB1, GZMM, FICD, CD2, VIL1, ADAM17, NAAA, SERPINA5, BLOC1S6, ITIH4, TFEB, TRIM21, JAG1, AMFR, THEM4, CXCL13,
SERPINA2, GOT1, ATP7B, CHRNA3, GSTP1, HSPG2, IGHV4-34, SH2D1A, AZU1, ARHGAP1, STYK1, PIGA, GOT2, REXO1L1P, AGO2, PSMA7, BST2, GET4, KMT2B, GBE1, IL6R, AVP, PRDM2, CD9, CEACAM5,
PNP, GSTM3, TOB1, PSG9, ATP7A, NRCAM, IRAK4, FAH, MAGEC1, APOA2, ATM, RARS1, CCL17, FGF3, LBP, FMOD, GADD45B, HSP90AA1, EPO, CYP4V2, CTSS, SIRT5, EPHB2, TNFRSF21, ADAMTS2

Gene set: plasma protein metabolism disease
An inherited metabolic disorder that involves plasma protein metabolism malfunction. (Human Disease Ontology, DOID_2345)
